Compound: amodiaquine
Species: Homo sapiens
Database: DrugCentral

Targets (4):
- HPSE (heparanase): pKd 4.28; enzyme
- KCNH2 (potassium voltage-gated channel subfamily H member 2): pIC50 5.62; ion channel
- HNMT (histamine N-methyltransferase): pKi 7.72; enzyme
- APP (amyloid beta precursor protein): pIC50 5.4; unclassified
